Organism: Mus musculus
Source: CellMarker 2.0
Tissue: Blood vessel
Condition: normal

Marker genes (3):
- Cpa3 (carboxypeptidase A3, mast cell): experiment (PMID 35175542)
- Mcpt4 (mast cell protease 4): experiment (PMID 35175542)
- Mrgprb1 (MAS-related GPR, member B1): experiment (PMID 35175542)

Cell type: Mast cell, Blood vessel
Cell Ontology: CL:0000097
Papers: Single-cell RNA sequencing reveals B cell-T cell interactions in vascular adventitia of hyperhomocysteinemia-accelerated atherosclerosis. Protein & cell 2022 (PMID 35175542)
